Relations of Homo sapiens ANKRD12 in curated interaction databases, through Pathway Commons

ANKRD12 interacts with CDK4 (IntAct/BioGRID) [PMID 22094256]; CDK6 (IntAct/BioGRID) [PMID 22094256]; CDKN2A (HPRD) [PMID 16582619]; CFH (BioGRID) [PMID 34943047]; COPS5 (IntAct/BioGRID) [PMID 21145461]; DISC1 (IntAct) [PMID 31413325]; EEF1D (IntAct) [PMID 20195357]; FOXM1 (IntAct) [PMID 22094256]; FYN (BioGRID) [PMID 26186194]; GLIPR2 (BioGRID) [PMID 26186194]; GNB4 (BioGRID) [PMID 26186194]; GPS2 (BioGRID) [PMID 33961781]; HDAC3 (IntAct/BioGRID) [PMID 18377363, 23752268]; HIF1AN (BioGRID) [PMID 26186194, 32296183]; HNRNPD (IntAct/BioGRID) [PMID 30021884]; HNRNPL (BioGRID) [PMID 28611215]; KLHL36 (BioGRID) [PMID 33961781]; MEOX2 (BioGRID) [PMID 32296183]; MTNR1A (IntAct/BioGRID) [PMID 26514267]; PHYHIP (BioGRID) [PMID 26186194, 28514442, 33961781]; RIGI (BioGRID) [PMID 32513696]; SGPL1 (BioGRID) [PMID 26186194, 28514442, 33961781]; SLIT2 (BioGRID) [PMID 26186194, 28514442, 33961781]; TADA3 (BioGRID) [PMID 18377363]; TMTC3 (IntAct/BioGRID) [PMID 30021884].
ANKRD12 interacts with TRIM37 (BioGRID) [PMID 32908313]; ULBP2 (BioGRID) [PMID 26186194, 28514442]; VIRMA (BioGRID) [PMID 29507755]; YES1 (BioGRID) [PMID 26186194]; ZRANB1 (BioGRID) [PMID 35944360].